Organism: Homo sapiens
Source: Harmonizome dataset GeneRIF Biological Term Annotations
Set type: biological term
Association: gene-biological term associations from literature-supported statements describing functions of genes
Measurement: association by literature curation

Genes (65):
- BRAF (B-Raf proto-oncogene, serine/threonine kinase)
- RYR2 (ryanodine receptor 2)
- TP73 (tumor protein p73)
- CD14 (CD14 molecule)
- CHD7 (chromodomain helicase DNA binding protein 7)
- IFNG (interferon gamma)
- IL10 (interleukin 10)
- F5 (coagulation factor V)
- SORL1 (sortilin related receptor 1)
- SLC12A3 (solute carrier family 12 member 3)
- VKORC1 (vitamin K epoxide reductase complex subunit 1)
- LDLR (low density lipoprotein receptor)
- CYP3A4 (cytochrome P450 family 3 subfamily A member 4)
- PLA2G7 (phospholipase A2 group VII)
- DAGLA (diacylglycerol lipase alpha)
- ABCA1 (ATP binding cassette subfamily A member 1)
- NF1 (neurofibromin 1)
- UBE3A (ubiquitin protein ligase E3A)
- FANCD2 (FA complementation group D2)
- CA2 (carbonic anhydrase 2)
- BTF3 (basic transcription factor 3)
- DDX5 (DEAD-box helicase 5)
- HFE (homeostatic iron regulator)
- IRF3 (interferon regulatory factor 3)
- TP53 (tumor protein p53)
- F2 (coagulation factor II, thrombin)
- AVP (arginine vasopressin)
- HBB (hemoglobin subunit beta)
- RHCE (Rh blood group CcEe antigens)
- NPPB (natriuretic peptide B)
- LCAT (lecithin-cholesterol acyltransferase)
- MTHFR (methylenetetrahydrofolate reductase)
- ATOX1 (antioxidant 1 copper chaperone)
- CDKN2A (cyclin dependent kinase inhibitor 2A)
- FMR1 (fragile X messenger ribonucleoprotein 1)
- NEWENTRY
- NOS3 (nitric oxide synthase 3)
- EMB (embigin)
- VCAN (versican)
- THADA (THADA armadillo repeat containing)
- SDHB (succinate dehydrogenase complex iron sulfur subunit B)
- MAGEC1 (MAGE family member C1)
- BRCA2 (BRCA2 DNA repair associated)
- USH2A (usherin)
- OXT (oxytocin/neurophysin I prepropeptide)
- KCNJ2 (potassium inwardly rectifying channel subfamily J member 2)
- TP63 (tumor protein p63)
- TTR (transthyretin)
- BRCA1 (BRCA1 DNA repair associated)
- APP (amyloid beta precursor protein)
- DAGLB (diacylglycerol lipase beta)
- PGAP3 (post-GPI attachment to proteins phospholipase 3)
- FANCE (FA complementation group E)
- GON4L (gon-4 like)
- PCDH15 (protocadherin related 15)
- CRP (C-reactive protein)
- NR6A1 (nuclear receptor subfamily 6 group A member 1)
- ZNF692 (zinc finger protein 692)
- CST3 (cystatin C)
- FCGR3B (Fc gamma receptor IIIb)
- IL1A (interleukin 1 alpha)
- CDH23 (cadherin related 23)
- SLC6A3 (solute carrier family 6 member 3)
- FBXO7 (F-box protein 7)
- EGFR (epidermal growth factor receptor)

Set: referred
